Organism: Arabidopsis thaliana
Source: miEAA, GO Annotations indirect mature

microRNAs (1):
- ath-miR163

microRNA set: response to molecule of fungal origin (GO:0002238)
